amyotrophic lateral sclerosis type 12
Xenopus laevis, Alliance of Genome Resources disease annotations

An amyotrophic lateral sclerosis that has material basis in mutation in the OPTN gene on chromosome 10.

Identifier: DOID:0060203
Synonyms: ALS12; amyotrophic lateral sclerosis 12; amyotrophic lateral sclerosis 12 with or without frontotemporal dementia
Parent terms: is a amyotrophic lateral sclerosis
Evidence codes: IEA electronic annotation

Associated genes (2):
- optn.L (optineurin L homeolog): implicated via orthology, IEA based on OPTN (Hsa)
- optn.S (optineurin S homeolog): implicated via orthology, IEA based on OPTN (Hsa)
